# Medullary thymic epithelial cell, Thymus

Organism: Mus musculus
Source: CellMarker 2.0
Tissue: Thymus
Condition: normal

Marker genes (6):
- UEA-1: experiment (PMID 30968547)
- MHCII: experiment (PMID 30968547)
- Epcam (epithelial cell adhesion molecule): experiment (PMID 30968547)
- Aire (autoimmune regulator): experiment (PMID 30968547)
- Dclk1 (doublecortin-like kinase 1): experiment (PMID 32366944)
- ERTR5: experiment (PMID 32366944)

Cell Ontology: CL:0002365
Papers: Cell-type-specific role of lamin-B1 in thymus development and its inflammation-driven reduction in thymus aging. Aging cell 2019 (PMID 30968547) | Diversity in medullary thymic epithelial cells controls the activity and availability of iNKT cells. Nature communications 2020 (PMID 32366944)
